# ZNF160 (zinc finger protein 160)

Organism: Homo sapiens
Source: ChEA3 tissue library, retina
Content: genes co-expressed with the factor in samples of this tissue

Co-expressed genes (300):
ZFP30, ZNF841, ZNF776, CBFA2T2, ZNF417, ZNF134, INTS6L, ZNF610, FAM217B, TMEM170A, ZNF329, ZNF551, TTC3, ZNF154, GRK3, BRWD3, RBM39, ZNF587, ZNF253, ZNF737, CEP95, ZNF83, TAF1, CECR2, POLI,
ZNF558, ZNF260, WSB1, SOCS7, LRRC37B, ZNF491, CARD8, SS18L1, C21orf91, ZC3H12B, YPEL1, KDM6A, AC074141.3, ZNF418, ZNF337, ZNF548, ZNF8, ZNF227, ZNF461, NEXMIF, ZIK1, PAXBP1, ZNF507, DNAAF9, ZNF528,
MSI2, KDM3A, ZNF606, ZNF211, CRYZL1, ZNF334, ZNF550, ZNF45, ZNF529, OFD1, ZNF136, ZNF614, ZNF75D, ZFP14, PAFAH1B1, VEZF1, ZNF397, HSDL1, GPRASP3, GDPD1, ZNF226, ARMCX4, ZNF708, CRKL, MORC3,
ZNF182, SYNRG, DPY19L3, ZNF846, ZNF570, PIAS1, ZFP90, ZNF616, TARS3, ARK2C, ZNF781, HMGN1, ZNF711, ZNF266, MBTD1, ADNP, ZNF627, INSM1, SPAG9, LTN1, NINL, XKR7, ZNF224, ZNF763, ZSCAN29,
TCEAL7, SON, MINDY2, GOLGA6L9, CH17-258A22.4, ZNF24, ZIC3, ZMAT1, FAM227A, ZNF586, PAK5, ZNF112, ZNF607, ZNF549, TRAPPC13P1, ZNF382, VN1R108P, RAB11FIP1P1, ZNF649, CASC3, PAK3, RALGAPA2, STAG2, RRN3P1, TM2D3,
ZNF790, LLNLF-187D8.1, PCDH19, CHD2, SLX4IP, PIGA, UBXN7, ZNF699, RAB2B, THOC2, SETD5, CCP110, RAB39B, RP11-437B10.1, DLG3, ZNF43, ATRX, RP11-255H23.2, MSL1, CDH20, SPIN3, ZNF235, RP5-981L23.2, RBM41, ZNF709,
NUDT21, TMEM121B, TAOK1, ZNF320, MIS12, ZNF404, DDX17, ZNF780B, ZNF234, ZNF624, SCML2P2, SMIM17, ZC4H2, MTMR3, STX16-NPEPL1, DYRK1A, ZNF419, ZNF532, CHD6, ZNF137P, ZFP1, TTC28, SUGP2, NCBP3, C17orf75,
ZNF304, ZCCHC18, ZNF594, DACH2, ZNF350, NRIP1, BCLAF3, MTMR4, ZNF420, DNMT3B, OLIG2, ZNF555, DCAF5, SEZ6L, NHS, OGT, NREP, BRWD1, RGL4, ZNF431, NOVA2, RHOT1, ZNF256, FBXO11, H1-0,
CTPS2, RBMX, TP53BP1, ZNF567, RP4-669P10.19, ZNF738, ZNF559, SMAD4, PEG3, OGA, RPAIN, WNK3, PRPSAP2, PARP6, ZNF146, ST8SIA2, LINC02210, ZNF577, RP11-266L9.6, ZNF302, ZNF180, RNF38, ZNF81, TCAF1, ARPIN,
SETD4, ZNF682, CYP2D6, HTATSF1, KLHL14, PCDH11X, TCP10L3, GSE1, ZNF609, KMT2E, ARID4A, SCARB2, CHRNB4, ZNF264, RP11-258C19.4, EPX, GPR173, RUFY2, ZNF778, GREB1L, ABI2, PPM1D, ZNF254, CD24, MMD,
PHF21B, ATP7A, AGO4, ZKSCAN1, RIBC2, YTHDC1, GTF2IP4, ELP2, PLP1, ZKSCAN2, ZNF133, CCNI, MPHOSPH8, PEX1, TTLL9, PCMTD2, ASXL3, CBLN2, DCX, DAAM1, RALGAPB, DZIP3, L3MBTL1, RP11-242D8.2, TLK2,
HUNK, KIDINS220, TTLL7, GABPA, CASK, NPEPPS, WDR19, ZNF439, ZNF677, NCAN, EIF4A2, IQCN, NUDT11, ZNF415, ELAPOR2, RALGPS1, SKA2, OSGEP, RBBP6, LRRC74BNL, GCNT1P1, ZNF285, POGZ, ZNF566, KIAA0408
